Zfp111 (zinc finger protein 111)
Mus musculus, RegNetwork

Targets (6):
Cdkn2a, Ewsr1, Gmeb1, Nfe2, Nr1h3, Nr2f6
